Organism: Homo sapiens
Source: Harmonizome dataset GeneSigDB Published Gene Signatures
Set type: PubMedID
Association: gene-PubMedID associations by PubMedID of publication reporting gene signature
Measurement: association by data aggregation

Genes (50):
- ARF3 (ARF GTPase 3)
- CBY1 (chibby 1, beta catenin antagonist)
- ROCK1 (Rho associated coiled-coil containing protein kinase 1)
- MCAT (malonyl-CoA-acyl carrier protein transacylase)
- CREBL2 (cAMP responsive element binding protein like 2)
- CENPN (centromere protein N)
- SLC38A2 (solute carrier family 38 member 2)
- IL23A (interleukin 23 subunit alpha)
- SPRY2 (sprouty RTK signaling antagonist 2)
- HGF (hepatocyte growth factor)
- GOLGB1 (golgin B1)
- STK24 (serine/threonine kinase 24)
- ARMC8 (armadillo repeat containing 8)
- JARID2 (jumonji and AT-rich interaction domain containing 2)
- APPL2 (adaptor protein, phosphotyrosine interacting with PH domain and leucine zipper 2)
- EWSR1 (EWS RNA binding protein 1)
- NSD1 (nuclear receptor binding SET domain protein 1)
- FKBP11 (FKBP prolyl isomerase 11)
- ECI1 (enoyl-CoA delta isomerase 1)
- TNFRSF25 (TNF receptor superfamily member 25)
- TOP2B (DNA topoisomerase II beta)
- HADH (hydroxyacyl-CoA dehydrogenase)
- RAD54B (RAD54 homolog B)
- ABI2 (abl interactor 2)
- PPIP5K2 (diphosphoinositol pentakisphosphate kinase 2)
- EXOSC8 (exosome component 8)
- DENND10 (DENN domain containing 10)
- PRKD3 (protein kinase D3)
- PDE4B (phosphodiesterase 4B)
- WDR47 (WD repeat domain 47)
- XPOT (exportin for tRNA)
- ACTN1 (actinin alpha 1)
- DCTN4 (dynactin subunit 4)
- CCRL2 (C-C motif chemokine receptor like 2)
- RAD51 (RAD51 recombinase)
- GINS3 (GINS complex subunit 3)
- IGHG3 (immunoglobulin heavy constant gamma 3 (G3m marker))
- REXO2 (RNA exonuclease 2)
- PXDN (peroxidasin)
- CMAS (cytidine monophosphate N-acetylneuraminic acid synthetase)
- HTRA2 (HtrA serine peptidase 2)
- TBC1D9B (TBC1 domain family member 9B)
- MRPS30 (mitochondrial ribosomal protein S30)
- SCAMP1 (secretory carrier membrane protein 1)
- DNAJA3 (DnaJ heat shock protein family (Hsp40) member A3)
- SLC27A2 (solute carrier family 27 member 2)
- RHAG (Rh associated glycoprotein)
- ECSIT (ECSIT signaling integrator)
- SLC25A36 (solute carrier family 25 member 36)
- IFT57 (intraflagellar transport 57)

Gene set: 15955831-Table7
Study: PMID:15955831
Link: http://genesigdb.org/genesigdb/signaturedetail.jsp?signatureId=15955831-Table7
